Set: GOMF_HISTONE_H4R3_METHYLTRANSFERASE_ACTIVITY
Species: Mus musculus
Database: MSigDB 2026.2.Mm, GO molecular function
Description: histone H4R3 methyltransferase activity
Exact source: GO:0044020

Members (5):
- Prmt7 (protein arginine N-methyltransferase 7)
- Prmt3 (protein arginine N-methyltransferase 3)
- Prmt6 (protein arginine N-methyltransferase 6)
- Prmt1 (protein arginine N-methyltransferase 1)
- Prmt5 (protein arginine N-methyltransferase 5)
